amino acid binding (GO:0016597)
Homo sapiens, miEAA, GO Annotations indirect mature

microRNAs (87):
hsa-miR-4729, hsa-miR-329-3p, hsa-miR-31-5p, hsa-miR-4775, hsa-miR-6508-5p, hsa-miR-6509-5p, hsa-miR-3910, hsa-miR-8485, hsa-miR-376c-5p, hsa-miR-331-3p, hsa-miR-92a-3p, hsa-miR-615-3p, hsa-miR-3681-5p, hsa-miR-296-3p, hsa-miR-892b, hsa-miR-3128, hsa-miR-891a-3p, hsa-miR-4766-3p, hsa-miR-5696, hsa-miR-744-5p, hsa-miR-21-5p, hsa-miR-664b-3p, hsa-miR-4786-5p, hsa-miR-1261, hsa-miR-6849-3p,
hsa-miR-376a-2-5p, hsa-miR-603, hsa-miR-3681-3p, hsa-miR-590-3p, hsa-miR-193b-3p, hsa-miR-376b-5p, hsa-miR-362-3p, hsa-miR-585-5p, hsa-miR-3926, hsa-miR-509-3p, hsa-miR-936, hsa-miR-5693, hsa-miR-3680-5p, hsa-miR-484, hsa-miR-378a-5p, hsa-miR-548p, hsa-miR-18a-5p, hsa-miR-4797-5p, hsa-miR-411-5p, hsa-miR-5680, hsa-miR-196a-3p, hsa-miR-548an, hsa-miR-193a-3p, hsa-miR-377-3p, hsa-miR-374b-3p,
hsa-miR-128-3p, hsa-miR-30e-5p, hsa-miR-135b-5p, hsa-miR-210-3p, hsa-miR-6849-5p, hsa-miR-3190-5p, hsa-miR-29b-2-5p, hsa-miR-25-3p, hsa-miR-3606-5p, hsa-miR-579-3p, hsa-miR-30d-5p, hsa-miR-30a-5p, hsa-miR-18a-3p, hsa-miR-183-5p, hsa-miR-8067, hsa-miR-146b-5p, hsa-miR-100-5p, hsa-miR-30b-5p, hsa-miR-30c-5p, hsa-miR-23b-3p, hsa-miR-221-3p, hsa-miR-96-5p, hsa-miR-182-5p, hsa-miR-124-3p, hsa-miR-216a-3p,
hsa-miR-3941, hsa-miR-6771-3p, hsa-miR-324-5p, hsa-miR-331-5p, hsa-miR-140-3p, hsa-miR-1228-3p, hsa-miR-759, hsa-miR-606, hsa-miR-548s, hsa-miR-766-3p, hsa-miR-1271-5p, hsa-miR-34a-5p
